Organism: Homo sapiens
Source: Harmonizome dataset Pathway Commons Protein-Protein Interactions
Set type: interacting protein
Association: protein-protein associations from low-throughput or high-throughput protein-protein interaction data
Measurement: association by data aggregation

Genes (9):
ACIN1, CSPG4, NCAN, BGN, VCAN, DCN, BCAN, CSPG5, STX6

Gene list: CSGALNACT1
chondroitin sulfate N-acetylgalactosaminyltransferase 1.  (NCBI Entrez Gene Database, 55790)
Link: http://www.ncbi.nlm.nih.gov/gene/55790
